# hypotonia, ataxia, and delayed development syndrome

Organism: Xenopus laevis
Source: Alliance of Genome Resources disease annotations
Evidence codes: IEA electronic annotation

A syndrome that is characterized by congenital hypotonia, delayed psychomotor development, variable intellectual disability with speech delay, variable dysmorphic facial features, and ataxia, often associated with cerebellar hypoplasia and that has material basis in heterozygous mutation in the EBF3 gene on chromosome 10q26.

Associated genes (2):
- ebf3.S (EBF transcription factor 3 S homeolog): implicated via orthology, IEA based on EBF3 (Hsa)
- ebf3.L (EBF transcription factor 3 L homeolog): implicated via orthology, IEA based on EBF3 (Hsa)

Identifier: DOID:0081176
Synonyms: EBF3-RELATED CONDITION; EBF3-RELATED DISORDER; HADDS
Parent terms: is a autosomal dominant disease; is a syndrome; is a Ataxia; is a Muscle Hypotonia; is a Developmental Disabilities
